Organism: Homo sapiens
Source: Enrichr library Rummagene transcription factors
Set type: gene sets mined from supplementary tables of open-access papers
Resource: https://rummagene.com/

Genes (157):
ABCC6, ACOX1, ADTRP, AHRR, ANAPC13, ANKRD13D, ANKRD34B, ANXA9, AOC2, AP1M2, APCDD1, ARAP3, ARVCF, ASF1B, ATG16L2, BIN2, BLVRA, BTN2A1, BTN2A2, BTN2A3P, C5AR2, CACNB4, CAMKK1, CAMP, CASP4,
CASP5, CCL2, CD101, CD19, CD53, CD9, CDC25A, CDKN1A, CELF1, CEP112, CEP63, CFAP92, CLN5, CNPY3, COL27A1, CPPED1, CREB5, CRHBP, CSF3R, CXCL13, CYP1A1, CYP46A1, DGAT2, DHRS13, DNAJC4,
DSN1, DUSP4, EDEM1, EGR3, EPHB2, EYA3, EZH2, FAM53C, FBN2, FCHO1, FCHSD2, FHL3, FMNL2, FRMD4B, GGH, GPR162, H2AC4, H2AC8, HDGF, HDGFL3, HEXB, HVCN1, IL13RA1, IL17F, INHBB,
INPP5D, IPO11, IRAK2, ITGA1, IVNS1ABP, JAG1, JPH2, KIAA0232, KLHL6, KRT72, KRT73, LIN7A, LMNB1, LRCH4, LRP12, LYL1, LYRM1, MANSC1, MAP1LC3A, MARCHF3, MICU1, MINDY1, MYBPC3, MYO1F, NABP1,
NAV1, NECAB2, NEU4, NGFR, NHSL2, ORAI3, PINK1, PISD, PMP22, POLR3C, PRKAG2, PRPF40B, RAB5A, RALB, RAP1B, RAP1BL, RAPSN, RASSF2, RCBTB2, RHOV, RND1, SCN1B, SEC14L1, SGPP2, SHKBP1,
SIGLEC14, SIGLEC5, SLAMF7, SLC19A1, SLC25A13, SLC44A1, SLC7A7, SLCO5A1, SLFN14, SLPI, SMG9, SNN, SORCS3, SPINT2, SPRY1, STAT6, SULT1B1, TP53I11, TRPV5, TYK2, UBTD1, VPS9D1, WIPF1, WLS, WNT5B,
ZBTB17, ZC3H7A, ZCCHC12, ZCCHC18, ZDHHC19, ZFP36, ZNF438

Gene set: PMC8020666-pnas.2015855118.sd05.xlsx-LPS 24 ape-Ensemble Gene Id IRF6
Study: PMC8020666
